Organism: Homo sapiens
Source: Harmonizome dataset GeneSigDB Published Gene Signatures
Set type: PubMedID
Association: gene-PubMedID associations by PubMedID of publication reporting gene signature
Measurement: association by data aggregation

Genes (52):
- AGRN (agrin)
- CCL2 (C-C motif chemokine ligand 2)
- CCL20 (C-C motif chemokine ligand 20)
- CEACAM1 (CEA cell adhesion molecule 1)
- CEACAM5 (CEA cell adhesion molecule 5)
- CFD (complement factor D)
- CFH (complement factor H)
- CFHR1 (complement factor H related 1)
- CLDN7 (claudin 7)
- CLEC3B (C-type lectin domain family 3 member B)
- CLU (clusterin)
- COL1A2 (collagen type I alpha 2 chain)
- COL5A2 (collagen type V alpha 2 chain)
- COL7A1 (collagen type VII alpha 1 chain)
- CRYBG1 (crystallin beta-gamma domain containing 1)
- DPT (dermatopontin)
- ECM1 (extracellular matrix protein 1)
- EVPL (envoplakin)
- FCGBP (Fc gamma binding protein)
- FGL2 (fibrinogen like 2)
- FKBPL (FKBP prolyl isomerase like)
- FN1 (fibronectin 1)
- FSCN1 (fascin actin-bundling protein 1)
- HBB (hemoglobin subunit beta)
- IL1RN (interleukin 1 receptor antagonist)
- KRT13 (keratin 13)
- KRT17 (keratin 17)
- KRT4 (keratin 4)
- LAMA3 (laminin subunit alpha 3)
- LAMB3 (laminin subunit beta 3)
- LAMC2 (laminin subunit gamma 2)
- LMO2 (LIM domain only 2)
- MALL (mal, T cell differentiation protein like)
- MFAP2 (microfibril associated protein 2)
- MMP1 (matrix metallopeptidase 1)
- MMP11 (matrix metallopeptidase 11)
- MMP9 (matrix metallopeptidase 9)
- MYOC (myocilin)
- NEBL (nebulette)
- NHERF1 (NHERF family PDZ scaffold protein 1)
- PLAU (plasminogen activator, urokinase)
- POSTN (periostin)
- PPL (periplakin)
- PRSS3 (serine protease 3)
- PSCA (prostate stem cell antigen)
- PTHLH (parathyroid hormone like hormone)
- SERPINB1 (serpin family B member 1)
- SPARC (secreted protein acidic and cysteine rich)
- SPARCL1 (SPARC like 1)
- SPP1 (secreted phosphoprotein 1)
- TGM1 (transglutaminase 1)
- TGM3 (transglutaminase 3)

Gene list: 12874079-Table3a
Study: PMID:12874079
Link: http://genesigdb.org/genesigdb/signaturedetail.jsp?signatureId=12874079-Table3a
